Organism: Homo sapiens
Source: Probes & Drugs

Targets (8):
- FTL (ferritin light chain): biochemical pActivity 5.15
- GAA (alpha glucosidase): biochemical pActivity 4.8
- GPR55 (G protein-coupled receptor 55): biochemical pActivity 5.61
- KMT2A (lysine methyltransferase 2A): biochemical pActivity 4.9
- MAPT (microtubule associated protein tau): biochemical pActivity 5.22
- MEN1 (menin 1): biochemical pActivity 4.9
- NPSR1 (neuropeptide S receptor 1): biochemical pActivity 4.6
- SKA: biochemical pActivity 5.01

Compound: PD233493
